Disease: Visual seizure
Species: Homo sapiens
Database: DisGeNET, curated associations
UMLS: C0270824
Class: Disease or Syndrome

Associated genes (101):
- ABAT (4-aminobutyrate aminotransferase): score 0.50; CTD; 1 papers
- ALAD (aminolevulinate dehydratase): score 0.50; CTD; 1 papers
- APEX1 (apurinic/apyrimidinic endodeoxyribonuclease 1): score 0.50; CTD; 1 papers
- CHRNA3 (cholinergic receptor nicotinic alpha 3 subunit): score 0.50; CTD; 1 papers
- ABCC2 (ATP binding cassette subfamily C member 2): score 0.50; CTD; 1 papers
- DRD3 (dopamine receptor D3): score 0.50; CTD; 1 papers
- IL1B (interleukin 1 beta): score 0.50; CTD; 1 papers
- KCNJ11 (potassium inwardly rectifying channel subfamily J member 11): score 0.50; CTD; 1 papers
- MECP2 (methyl-CpG binding protein 2): score 0.50; CTD; 1 papers
- MT3 (metallothionein 3): score 0.50; CTD; 1 papers
- NGFR (nerve growth factor receptor): score 0.50; CTD; 1 papers
- NPY (neuropeptide Y): score 0.50; CTD; 3 papers
- PTGS2 (prostaglandin-endoperoxide synthase 2): score 0.50; CTD; 1 papers
- HCN1 (hyperpolarization activated cyclic nucleotide gated potassium channel 1): score 0.50; CTD; 1 papers
- ACAT1 (acetyl-CoA acetyltransferase 1): score 0.30; CTD; 1 papers
- ACHE (acetylcholinesterase (Yt blood group)): score 0.30; CTD; 2 papers
- ADCYAP1 (adenylate cyclase activating polypeptide 1): score 0.30; CTD; 1 papers
- ADORA2A (adenosine A2a receptor): score 0.30; CTD; 1 papers
- ADRA1B (adrenoceptor alpha 1B): score 0.30; CTD; 1 papers
- AGT (angiotensinogen): score 0.30; CTD; 1 papers
- ALPL (alkaline phosphatase, biomineralization associated): score 0.30; CTD; 2 papers
- APOE (apolipoprotein E): score 0.30; CTD; 1 papers
- ATP7A (ATPase copper transporting alpha): score 0.30; CTD; 1 papers
- BCHE (butyrylcholinesterase): score 0.30; CTD; 3 papers
- BDNF (brain derived neurotrophic factor): score 0.30; CTD; 3 papers
- CAT (catalase): score 0.30; CTD; 3 papers
- CCK (cholecystokinin): score 0.30; CTD; 1 papers
- CHAT (choline O-acetyltransferase): score 0.30; CTD; 1 papers
- CHRM1 (cholinergic receptor muscarinic 1): score 0.30; CTD; 5 papers
- CHRNA4 (cholinergic receptor nicotinic alpha 4 subunit): score 0.30; CTD; 2 papers
- CHRNA5 (cholinergic receptor nicotinic alpha 5 subunit): score 0.30; CTD; 2 papers
- CHRNA7 (cholinergic receptor nicotinic alpha 7 subunit): score 0.30; CTD; 5 papers
- CHRNB4 (cholinergic receptor nicotinic beta 4 subunit): score 0.30; CTD; 2 papers
- CLU (clusterin): score 0.30; CTD; 1 papers
- CNR1 (cannabinoid receptor 1): score 0.30; CTD; 1 papers
- CRH (corticotropin releasing hormone): score 0.30; CTD; 6 papers
- CYP11A1 (cytochrome P450 family 11 subfamily A member 1): score 0.30; CTD; 1 papers
- DRD1 (dopamine receptor D1): score 0.30; CTD; 2 papers
- DRD2 (dopamine receptor D2): score 0.30; CTD; 3 papers
- FAAH (fatty acid amide hydrolase): score 0.30; CTD; 1 papers
- FGF2 (fibroblast growth factor 2): score 0.30; CTD; 1 papers
- FOXG1 (forkhead box G1): score 0.30; CTD; 1 papers
- FOS (Fos proto-oncogene, AP-1 transcription factor subunit): score 0.30; CTD; 4 papers
- GABRA5 (gamma-aminobutyric acid type A receptor subunit alpha5): score 0.30; CTD; 1 papers
- GAD2 (glutamate decarboxylase 2): score 0.30; CTD; 2 papers
- GAMT (guanidinoacetate N-methyltransferase): score 0.30; CTD; 1 papers
- GNB3 (G protein subunit beta 3): score 0.30; CTD; 1 papers
- GRIK1 (glutamate ionotropic receptor kainate type subunit 1): score 0.30; CTD; 1 papers
- HTR1A (5-hydroxytryptamine receptor 1A): score 0.30; CTD; 3 papers
- HTR1B (5-hydroxytryptamine receptor 1B): score 0.30; CTD; 1 papers
- IDH2 (isocitrate dehydrogenase (NADP(+)) 2): score 0.30; CTD; 1 papers
- IFNB1 (interferon beta 1): score 0.30; CTD; 1 papers
- IL6 (interleukin 6): score 0.30; CTD; 1 papers
- IMPA1 (inositol monophosphatase 1): score 0.30; CTD; 1 papers
- INS (insulin): score 0.30; CTD; 2 papers
- KCNA2 (potassium voltage-gated channel subfamily A member 2): score 0.30; CTD; 1 papers
- KCNQ2 (potassium voltage-gated channel subfamily Q member 2): score 0.30; CTD; 1 papers
- LEP (leptin): score 0.30; CTD; 1 papers
- LETM1 (leucine zipper and EF-hand containing transmembrane protein 1): score 0.30; CTD; 1 papers
- NGF (nerve growth factor): score 0.30; CTD; 1 papers
- NOS1 (nitric oxide synthase 1): score 0.30; CTD; 1 papers
- NOS2 (nitric oxide synthase 2): score 0.30; CTD; 1 papers
- OPRK1 (opioid receptor kappa 1): score 0.30; CTD; 2 papers
- OPRM1 (opioid receptor mu 1): score 0.30; CTD; 2 papers
- OXT (oxytocin/neurophysin I prepropeptide): score 0.30; CTD; 6 papers
- PAM (peptidylglycine alpha-amidating monooxygenase): score 0.30; CTD; 1 papers
- PDYN (prodynorphin): score 0.30; CTD; 1 papers
- POLG (DNA polymerase gamma, catalytic subunit): score 0.30; CTD; 2 papers
- POMC (proopiomelanocortin): score 0.30; CTD; 6 papers
- PRKCD (protein kinase C delta): score 0.30; CTD; 1 papers
- PVALB (parvalbumin): score 0.30; CTD; 1 papers
- REST (RE1 silencing transcription factor): score 0.30; CTD; 1 papers
- SLC1A1 (solute carrier family 1 member 1): score 0.30; CTD; 1 papers
- SLC2A1 (solute carrier family 2 member 1): score 0.30; CTD; 3 papers
- SLC6A1 (solute carrier family 6 member 1): score 0.30; CTD; 1 papers
- SLC6A2 (solute carrier family 6 member 2): score 0.30; CTD; 1 papers
- SLC8A1 (solute carrier family 8 member A1): score 0.30; CTD; 1 papers
- SLC8A3 (solute carrier family 8 member A3): score 0.30; CTD; 1 papers
- SOD2 (superoxide dismutase 2): score 0.30; CTD; 1 papers
- SST (somatostatin): score 0.30; CTD; 3 papers
- SSTR2 (somatostatin receptor 2): score 0.30; CTD; 1 papers
- CDKL5 (cyclin dependent kinase like 5): score 0.30; CTD; 1 papers
- SYN2 (synapsin II): score 0.30; CTD; 1 papers
- TBCD (tubulin folding cofactor D): score 0.30; CTD; 1 papers
- TCF4 (transcription factor 4): score 0.30; CTD; 1 papers
- TRH (thyrotropin releasing hormone): score 0.30; CTD; 2 papers
- TSC1 (TSC complex subunit 1): score 0.30; CTD; 1 papers
- TSC2 (TSC complex subunit 2): score 0.30; CTD; 2 papers
- SLC30A1 (solute carrier family 30 member 1): score 0.30; CTD; 1 papers
- MPDZ (multiple PDZ domain crumbs cell polarity complex component): score 0.30; CTD; 1 papers
- NRP2 (neuropilin 2): score 0.30; CTD; 1 papers
- SIGMAR1 (sigma receptor chaperone 1): score 0.30; CTD; 1 papers
- PNKP (polynucleotide kinase 3'-phosphatase): score 0.30; CTD; 1 papers
- GHRL (ghrelin and obestatin prepropeptide): score 0.30; CTD; 1 papers
- RBFOX1 (RNA binding fox-1 homolog 1): score 0.30; CTD; 1 papers
- CNNM2 (cyclin and CBS domain divalent metal cation transport mediator 2): score 0.30; CTD; 1 papers
- PLPPR1 (phospholipid phosphatase related 1): score 0.30; CTD; 1 papers
- SLC17A7 (solute carrier family 17 member 7): score 0.30; CTD; 1 papers
- SLC12A5 (solute carrier family 12 member 5): score 0.30; CTD; 1 papers
- MIB1 (MIB E3 ubiquitin protein ligase 1): score 0.30; CTD; 1 papers
- PIGM (phosphatidylinositol glycan anchor biosynthesis class M): score 0.30; CTD; 1 papers
